# TPRG1-AS2

Organism: Homo sapiens
Source: Enrichr library lncHUB lncRNA Co-Expression
Set type: genes whose expression correlates most with the named gene across public RNA-seq samples
Resource: https://amp.pharm.mssm.edu/lnchub/

Genes (100):
KIF16B FGD3 ZBTB41 AGTR1 CYBRD1 MAST4 COX6C SUSD3 FOXA1 DCDC1 PTPRT BNIPL C1orf21 GGPS1 CT62 BTRC C5AR2 BMPR1B SPOPL CHAD DEGS2 ELP2 NPY5R MINDY1 NEK10
TBC1D9 GOLPH3L NBPF4 KDM4B DNAJC1 ESR1 ZNF552 PRLR VAV3 FSIP1 TRH DENND1B IRX5 FAM241A COMMD3-BMI1 PKIB CCDC126 KCNJ3 ATOSA MAPKAPK2 DNAAF11 GFRA1 SH3BGRL SLC39A6 NUCB2
TLE3 TRPS1 KIAA0040 CASD1 LDLRAD3 RAB30 EVL AGR3 RCOR3 SCUBE2 TPRG1 CA2 NBPF6 TMEM26 MRPS30 RALGPS2 SYT9 NAT1 DCAF10 SLC19A2 TMEM25 RABEP1 SLC35D4 MAP2K4 CLDN25
BMI1 PCM1 KCTD3 GREB1L MAGED2 ELOVL5 NPY1R GATA3 POTED DNAJC12 COG2 RGS22 LMX1B CELSR1 BLZF1 AR AZGP1 ITPRID2 ST8SIA6 SIAH2 IL6ST XBP1 KCNE4 GASK1B UGCG
